MYF6
Homo sapiens, Enrichr library BioPlex 2017

Set type: proteins that physically interact with the named protein or belong to its complex
Resource: http://bioplex.hms.harvard.edu/

Genes (11):
- DISC1 (DISC1 scaffold protein)
- ID4 (inhibitor of DNA binding 4)
- IRGC (immunity related GTPase cinema)
- KAT14 (lysine acetyltransferase 14)
- MAPK14 (mitogen-activated protein kinase 14)
- MBIP (MAP3K12 binding inhibitory protein 1)
- NES (nestin)
- TBC1D4 (TBC1 domain family member 4)
- TCF12 (transcription factor 12)
- TCF3 (transcription factor 3)
- TCF4 (transcription factor 4)
